GO term: learning
Species: Drosophila melanogaster
Database: Gene Ontology annotations
Description: Any process in an organism in which a relatively long-lasting adaptive behavioral change occurs as the result of experience.
Identifier: GO:0007612
Parent terms: is a learning or memory
Child terms with annotated genes: associative learning (48); operant conditioning (2); nonassociative learning (14)
Aspect: biological process
Evidence codes: IBA biological aspect of ancestor; IMP mutant phenotype; NAS non-traceable author statement; TAS traceable author statement

Genes annotated directly (12):
- dnc (dunce): involved in, IMP PMID:16135747
- Dop1R1 (Dopamine 1-like receptor 1): involved in, IMP PMID:22902500
- eag (ether a go-go): involved in, IMP PMID:16135747
- mbm (mushroom body miniature): involved in, IMP PMID:8790424
- mGluR (metabotropic Glutamate Receptor): involved in, IMP PMID:23720628
- Nipped-B (Nipped-B): involved in, IMP PMID:26544867
- Nrx-1 (Neurexin 1): involved in, IBA
- Oamb (Octopamine receptor in mushroom bodies): involved in, IMP PMID:23055498
- Orc3 (Origin recognition complex subunit 3): involved in, NAS PMID:11715043
- rut (rutabaga): involved in, IMP PMID:16135747
- shi (shibire): involved in, IMP PMID:16135747
- Tbh (Tyramine beta hydroxylase): involved in, IMP PMID:21206762; IMP PMID:23055498

Shown not to apply (3):
- CrebB (Cyclic-AMP response element binding protein B): involved in, IMP PMID:29473541
- meng (meng-po): involved in, IMP PMID:29473541
- amn (amnesiac)

Further genes annotated to more specific terms (51):
- Pka-C1 (Protein kinase, cAMP-dependent, catalytic subunit 1)
- for (foraging)
- drk (downstream of receptor kinase)
- Ent2 (Equilibrative nucleoside transporter 2)
- mnb (minibrain)
- Nmdar1 (NMDA receptor 1)
- chico (chico)
- PQBP1 (Poly-glutamine tract binding protein 1)
- trp (transient receptor potential)
- amn (amnesiac)
- Krn (Keren)
- osk (oskar)
- Pka-R1 (Protein kinase, cAMP-dependent, regulatory subunit type 1)
- prt (portabella)
- Shal (Shaker cognate l)
- Nf1 (Neurofibromin 1)
- vn (vein)
- spi (spitz)
- Sap47 (Synapse-associated protein 47kD)
- gish (gilgamesh)
- futsch (futsch)
- AdoR (Adenosine receptor)
- S6kII (Ribosomal protein S6 kinase II)
- Pp1-87B (Protein phosphatase 1 at 87B)
- AGO1 (Argonaute-1)
- BOD1 (Biorientation Defective 1)
- rg (rugose)
- Psn (Presenilin)
- Adf1 (Adh transcription factor 1)
- Syn (Synapsin)
- Blos1 (Biogenesis of lysosome-related organelles complex 1, subunit 1)
- sra (sarah)
- Pka-R2 (Protein kinase, cAMP-dependent, regulatory subunit type 2)
- Atx2 (Ataxin-2)
- Gad1 (Glutamic acid decarboxylase 1)
- rsh (radish)
- Egfr (Epidermal growth factor receptor)
- drl (derailed)
- Fas2 (Fasciclin 2)
- Btk (Bruton tyrosine kinase)
- mir-276a (mir-276a stem loop)
- Dysb (Dysbindin)
- simj (simjang)
- sgg (shaggy)
- wcy (wacky)
- eas (easily shocked)
- Fmr1 (Fragile X messenger ribonucleoprotein 1)
- FoxP (Forkhead box P)
- G9a (G9a)
- me31B (maternal expression at 31B)
- DopEcR (Dopamine/Ecdysteroid receptor)
